Organism: Homo sapiens
Source: Harmonizome dataset GeneRIF Biological Term Annotations
Set type: biological term
Association: gene-biological term associations from literature-supported statements describing functions of genes
Measurement: association by literature curation

Genes (31):
- BCL2 (BCL2 apoptosis regulator)
- MICA (MHC class I polypeptide-related sequence A)
- IL10 (interleukin 10)
- CD200 (CD200 molecule)
- STAT6 (signal transducer and activator of transcription 6)
- F3 (coagulation factor III, tissue factor)
- KRT18 (keratin 18)
- CCL3 (C-C motif chemokine ligand 3)
- IL1B (interleukin 1 beta)
- MBL2 (mannose binding lectin 2)
- CCL2 (C-C motif chemokine ligand 2)
- TYMP (thymidine phosphorylase)
- IL5 (interleukin 5)
- CCR5 (C-C motif chemokine receptor 5)
- FCN2 (ficolin 2)
- ICAM1 (intercellular adhesion molecule 1)
- HLA-DRB1 (major histocompatibility complex, class II, DR beta 1)
- HAVCR2 (hepatitis A virus cellular receptor 2)
- IFNG (interferon gamma)
- IL13 (interleukin 13)
- IL23A (interleukin 23 subunit alpha)
- CSF2 (colony stimulating factor 2)
- IL33 (interleukin 33)
- TNF (tumor necrosis factor)
- MAPK14 (mitogen-activated protein kinase 14)
- TGFB1 (transforming growth factor beta 1)
- CD200R1 (CD200 receptor 1)
- ERBB2 (erb-b2 receptor tyrosine kinase 2)
- FCER2 (Fc epsilon receptor II)
- VEGFA (vascular endothelial growth factor A)
- CTLA4 (cytotoxic T-lymphocyte associated protein 4)

Set: schistosomiasis
A parasitic helminthiasis infectious disease that involves infection of the intestine, urinary tract, skin, liver and spleen caused by multiple species of the trematode fluke of the genus Schistosoma. The symptoms include fever, chills, nausea, abdominal pain, diarrhea, malaise, myalgia, liver and spleen enlargement, rash and hematuria. (Human Disease Ontology, DOID_1395)
